plant-type vacuole membrane
Arabidopsis thaliana, Gene Ontology annotations

The lipid bilayer surrounding a vacuole that retains the same shape regardless of cell cycle phase. The membrane separates its contents from the cytoplasm of the cell. An example of this component is found in Arabidopsis thaliana.

Identifier: GO:0009705
Synonyms: membrane of vacuole with cell cycle-independent morphology; tonoplast
Parent terms: is a vacuolar membrane; part of plant-type vacuole
Child terms with annotated genes: protein storage vacuole membrane (9)
Aspect: cellular component
Evidence codes: IBA biological aspect of ancestor; IDA direct assay; IEA electronic annotation; ISS sequence or structural similarity

Genes annotated directly (121):
- ACA11 (autoinhibited Ca2+-ATPase 11): located in, IDA PMID:20837703
- ACA4: located in, IDA PMID:20837703
- ACYB-2 (Cytochrome b561/ferric reductase transmembrane protein family): is active in, IDA PMID:36806214 | located in, IDA PMID:40782208
- AHA10 (autoinhibited H[+]-ATPase isoform 10): located in, IDA PMID:25891958
- ALMT9 (aluminum-activated malate transporter 9): is active in, IBA | located in, IDA PMID:18005230
- APD1 (RING/U-box superfamily protein): is active in, IBA | located in, IDA PMID:22897245
- APD2 (RING/U-box superfamily protein): is active in, IBA | located in, IDA PMID:22897245
- APD3 (RING/U-box superfamily protein): is active in, IBA | located in, ISS
- APD4 (RING/U-box superfamily protein): is active in, IBA | located in, ISS
- AT1G09157 (transmembrane protein, putative (DUF679)): located in, IDA PMID:20712629
- AT1G12470 (zinc ion binding protein): located in, IDA PMID:29463724
- AT1G19450 (Major facilitator superfamily protein): located in, IDA PMID:37427783
- AT1G22550 (Major facilitator superfamily protein): located in, IDA PMID:28743909; IEA
- AT1G63010 (Major Facilitator Superfamily with SPX (SYG1/Pho81/XPR1) domain-containing protein): is active in, IBA | located in, IDA PMID:26554016; IDA PMID:27029856
- AT1G68600 (aluminum activated malate transporter family protein): is active in, IBA | located in, IDA PMID:39238122
- AT1G69840 (SPFH/Band 7/PHB domain-containing membrane-associated protein family): located in, IDA PMID:31610051
- AT1G72130 (Major facilitator superfamily protein): located in, IDA PMID:28743909
- AT1G72140 (Major facilitator superfamily protein): located in, IDA PMID:28743909; IEA
- AT1G77220 (organic solute transporter ostalpha protein (DUF300)): located in, IDA PMID:29288738
- AT2G26130 (RING/U-box protein with C6HC-type zinc finger): located in, IDA PMID:27495812
- AT2G36810 (ARM repeat superfamily protein): located in, IDA PMID:24486761
- AT2G48020 (Major facilitator superfamily protein): located in, IDA PMID:24832541
- AT3G15380 (Plasma-membrane choline transporter family protein): located in, IDA PMID:29283991
- AT3G51390 (DHHC-type zinc finger family protein): located in, IDA PMID:23482856
- AT3G58060 (Cation efflux family protein): located in, IDA PMID:26668333
- AT4G11810 (Major Facilitator Superfamily with SPX (SYG1/Pho81/XPR1) domain-containing protein): is active in, IBA | located in, IDA PMID:27029856
- AT4G14240 (CBS domain protein with a domain protein (DUF21)): located in, IDA PMID:35976788
- AT4G18425 (transmembrane protein, putative (DUF679)): located in, IDA PMID:20712629
- AT4G22990 (Major Facilitator Superfamily with SPX (SYG1/Pho81/XPR1) domain-containing protein): is active in, IBA | located in, IDA PMID:27029856
- AT4G27870 (Vacuolar iron transporter (VIT) family protein): located in, IDA PMID:40115953
- AT5G46090 (transmembrane protein, putative (DUF679)): located in, IDA PMID:20712629
- AT5G61350 (Protein kinase superfamily protein): located in, IDA PMID:24769480
- ATVPS33 (Sec1/munc18-like (SM) proteins superfamily): located in, IDA PMID:12589039
- AVP1 (Inorganic H pyrophosphatase family protein): located in, IDA PMID:1311852
- CAT2: located in, IDA PMID:15377779; IDA PMID:24709150
- CAT4 (cationic amino acid transporter 4): located in, IDA PMID:24709150
- CAT8 (cationic amino acid transporter 8): located in, IDA PMID:20111724
- CAX1 (cation exchanger 1): is active in, IBA | located in, IDA PMID:12566577; IDA PMID:19098009; IDA PMID:8710949; IEA
- CAX2 (cation exchanger 2): is active in, IBA | located in, IDA PMID:8710949; IEA
- CAX3 (cation exchanger 3): is active in, IBA | located in, IDA PMID:11562366; IDA PMID:16055687; IDA PMID:19098009; IEA
- CAX4 (cation exchanger 4): is active in, IBA | located in, IDA PMID:11950973; IEA
- CAX5 (cation exchanger 5): is active in, IBA | located in, IEA
- CAX6 (vacuolar cation/proton exchanger): is active in, IBA | located in, IEA
- CBL10 (calcineurin B-like protein 10): is active in, IBA | located in, IDA PMID:17825054
- CBL2 (calcineurin B-like protein 2): is active in, IBA | located in, IDA PMID:18502848; IDA PMID:23109687; IDA PMID:26198257
- CBL3 (calcineurin B-like 3): is active in, IBA | located in, IDA PMID:23109687; IDA PMID:26198257
- CIPK21 (CBL-interacting protein kinase 21): located in, IDA PMID:26198257
- CLC-B (chloride channel B): is active in, IBA | located in, IDA PMID:20430762
- CLC-C (chloride channel C): is active in, IBA | located in, IDA PMID:20430762
- DAU2 (transmembrane protein, putative (DUF679)): located in, IDA PMID:20712629
- DELTA-TIP (delta tonoplast integral protein): located in, IDA PMID:8624437
- DMP1 (transmembrane protein, putative (DUF679 domain membrane protein 1)): located in, IDA PMID:20712629; IDA PMID:22530652
- DMP2 (transmembrane protein, putative (DUF679 domain membrane protein 2)): located in, IDA PMID:20712629
- EMB2754 (Vacuolar sorting protein 39): is active in, IBA | located in, IDA PMID:29463724
- ENT1 (equilibrative nucleotide transporter 1): is active in, IDA PMID:21642237
- ERDL6 (Major facilitator superfamily protein): located in, IDA PMID:21984725
- ESL1 (ERD (early response to dehydration) six-like 1): located in, IDA PMID:19901034
- GAMMA-TIP (gamma tonoplast intrinsic protein): is active in, IBA | located in, IDA PMID:11844103; IDA PMID:19229639; IDA PMID:19922653
- GSTF12 (glutathione S-transferase phi 12): located in, IDA PMID:22201047
- INT1 (inositol transporter 1): located in, IDA PMID:18441213; IDA PMID:22253225
- IREG2 (iron regulated 2): located in, IDA PMID:16790430; IDA PMID:19861554
- JASON (aspartyl/glutamyl-tRNA(Asn/Gln) amidotransferase subunit): located in, IDA PMID:28922756
- KCO2 (Ca2+ activated outward rectifying K+ channel 2): is active in, IBA | located in, IDA PMID:16984403; IDA PMID:31053658; IEA
- KCO3 (Ca2+ activated outward rectifying K+ channel 3): is active in, IBA | located in, IDA PMID:16984403
- KCO5 (Ca2+ activated outward rectifying K+ channel 5): is active in, IBA | located in, IDA PMID:16984403; IDA PMID:31053658; IEA
- KCO6 (Ca2+ activated outward rectifying K+ channel 6): is active in, IBA | located in, IDA PMID:16984403; IDA PMID:31053658; IEA
- LAZ1 (organic solute transporter ostalpha protein (DUF300)): located in, IDA PMID:29288738
- MOB1-like (Mob1/phocein family protein): located in, IDA PMID:26685188
- MOT2 (sulfate transmembrane transporter): located in, IDA PMID:21815974
- MTPA2 (metal tolerance protein A2): located in, IDA PMID:16709200
- MVP1 (GDSL-like Lipase/Acylhydrolase superfamily protein): located in, IDA PMID:19880612
- NRT2.7 (high affinity nitrate transporter 2.7): is active in, IBA | located in, IDA PMID:17540716
- OCT2 (organic cation/carnitine transporter 2): located in, IDA PMID:18710496
- OCT3 (organic cation/carnitine transporter 3): located in, IDA PMID:18710496
- OCT4 (organic cation/carnitine transporter4): located in, IDA PMID:18710496
- OCT5 (organic cation/carnitine transporter5): located in, IDA PMID:18710496
- OCT6 (organic cation/carnitine transporter 6): located in, IDA PMID:18710496
- PSD2 (phosphatidylserine decarboxylase 2): located in, IDA PMID:17449644
- PTR2 (peptide transporter 2): is active in, IBA | located in, IDA PMID:21904872
- PTR4 (Major facilitator superfamily protein): is active in, IBA | located in, IDA PMID:21904872
- PTR6 (Major facilitator superfamily protein): is active in, IBA | located in, IDA PMID:21904872
- PYL4 (PYR1-like 4): located in, IDA PMID:27495812
- PYR1 (Polyketide cyclase/dehydrase and lipid transport superfamily protein): located in, IDA PMID:27495812
- RAB7B (RAB GTPase homolog G3F): located in, IDA PMID:24824487; IDA PMID:29463724; IDA PMID:31570580
- RSH2: located in, IDA
- SGR2 (shoot gravitropism 2 (SGR2)): located in, IDA PMID:11826298
- SOS2 (Protein kinase superfamily protein): located in, IDA PMID:17825054
- SPHK1 (sphingosine kinase 1): located in, IDA PMID:18643979; IDA PMID:21330371; IEA
- SPHK2 (Diacylglycerol kinase family protein): located in, IDA PMID:21330371; IEA
- SUT4 (sucrose transporter 4): is active in, IDA PMID:21668536 | part of, IEA
- SWEET16 (Nodulin MtN3 family protein): located in, IDA PMID:24028846; IDA PMID:24381066
- SWEET17 (Nodulin MtN3 family protein): located in, IDA PMID:23583552; IDA PMID:24381066
- THH1 (tobamovirus multiplication-like protein (DUF1084)): located in, ISS
- TIP2;2 (tonoplast intrinsic protein 2;2): is active in, IBA | located in, IDA PMID:19922653
- TIP2;3 (tonoplast intrinsic protein 2;3): is active in, IBA | located in, IDA PMID:15665250; IDA PMID:19922653
- TIP3;1 (Aquaporin-like superfamily protein): located in, IDA PMID:16227454; IDA PMID:16668923
- TIP4;1 (tonoplast intrinsic protein 4;1): located in, IDA PMID:19922653
- TMT1 (tonoplast monosaccharide transporter1): located in, IDA PMID:17158605; IEA
- TMT2 (tonoplast monosaccharide transporter2): located in, IDA PMID:17158605; IDA PMID:37958835; IEA
- TMT3 (tonoplast monosaccharide transporter3): located in, IDA PMID:17158605; IEA
- TOM1 (tobamovirus multiplication 1): is active in, IBA | located in, IDA PMID:12514140
- TOM2A (tobamovirus multiplication 2A): located in, IDA PMID:12514140
- TOM3 (tobamovirus multiplication protein 3): located in, ISS
- TT12 (MATE efflux family protein): located in, IDA PMID:17601828; IDA PMID:25891958
- TT4 (Chalcone and stilbene synthase family protein): located in, IDA PMID:11489181
- TT5 (Chalcone-flavanone isomerase family protein): located in, IDA PMID:11489181
- TUF (vacuolar ATP synthase subunit E1): located in, IDA PMID:15610355
- VAM3 (Syntaxin/t-SNARE family protein): located in, IDA PMID:16935987; IDA PMID:9305917
- VCL1 (vacuoleless1 (VCL1)): is active in, IDA PMID:34125904; IBA | located in, IDA PMID:12589039
- VGT1 (vacuolar glucose transporter 1): located in, IDA PMID:17284600
- VHA-A2 (vacuolar proton ATPase A2): located in, IDA PMID:16461582
- VHA-A3 (vacuolar proton ATPase A3): located in, IDA PMID:16461582
- VPS11 (vacuolar protein sorting 11): located in, IDA PMID:12589039
- VPS41 (vacuolar protein sorting 41): located in, IDA PMID:35417008
- VPS45 (vacuolar protein sorting 45): located in, IDA PMID:9625693
- VTI13 (vesicle transport V-snare 13): located in, IDA PMID:24737717
- WAT1 (Walls Are Thin 1): located in, IDA PMID:20497379
- YSL4 (YELLOW STRIPE like 4): is active in, IBA | located in, IDA PMID:23898343
- YSL6 (YELLOW STRIPE like 6): is active in, IBA | located in, IDA PMID:23898343
- ZIF1 (zinc induced facilitator 1): is active in, IBA | located in, IDA PMID:17277087; IEA
- ZIFL1 (zinc induced facilitator-like 1): is active in, IBA | located in, IDA PMID:23524662; IEA

Genes annotated directly: is active in, IBA (21):
AT4G00910, AT3G11680, AT1G52180, AT5G46610, AT2G27240, CBL7, CBL1, ALMT6, CBL9, CLC-A, AT1G25480, AT1G08440, TPK4, AT5G46600, ALMT12, AT5G33280, TIP2, AT1G18420, CBL6, ALMT1, KCO1

Genes annotated directly: located in, IEA (5):
- ZIFL2 (zinc induced facilitator-like 2)
- AT1G22570 (Major facilitator superfamily protein)
- AT1G72125 (Major facilitator superfamily protein)
- AT1G22540 (Major facilitator superfamily protein)
- AT1G72120 (Major facilitator superfamily protein)

Complexes and other annotated entities (3):
- CAX1-CAX3 complex: located in, IDA PMID:19098009
- CAX3 homodimer: located in, IDA PMID:16055687
- CAX1 homodimer: located in, IDA PMID:12566577

Further genes annotated to more specific terms (9):
AT1G22670, AT1G35625, AT1G35630, AT1G71980, AT4G09560, PAH1, RMR1, SRC2, VAP27-1
